Organism: Macaca mulatta
Source: Gene Ontology annotations
Aspect: biological process
Evidence codes: IEA electronic annotation

Genes annotated directly (2):
- ANXA1 (annexin A1): involved in, IEA
- PTCRA (pre T cell antigen receptor alpha): involved in, IEA

Further genes annotated to more specific terms (35):
- ASCL2 (achaete-scute family bHLH transcription factor 2)
- ATF2 (activating transcription factor 2)
- BATF (basic leucine zipper ATF-like transcription factor)
- ENTPD7 (ectonucleoside triphosphate diphosphohydrolase 7)
- EOMES (eomesodermin)
- GATA3 (GATA binding protein 3)
- GPR183 (G protein-coupled receptor 183)
- ICOS (inducible T cell costimulator)
- ICOSLG (inducible T cell costimulator ligand)
- IL10 (interleukin 10)
- IL12B (interleukin 12B)
- IL21 (interleukin 21)
- IL6 (interleukin 6)
- IRF4 (interferon regulatory factor 4)
- ITK (IL2 inducible T cell kinase)
- KMT2A (lysine methyltransferase 2A)
- MEN1 (menin 1)
- MTOR (mechanistic target of rapamycin kinase)
- MYB (MYB proto-oncogene, transcription factor)
- NXPE3 (neurexophilin and PC-esterase domain family member 3)
- PDP2 (pyruvate dehydrogenase phosphatase catalytic subunit 2)
- PIK3R1 (phosphoinositide-3-kinase regulatory subunit 1)
- RHOA (ras homolog family member A)
- RORA (RAR related orphan receptor A)
- RSAD2 (radical S-adenosyl methionine domain containing 2)
- SEMA4A (semaphorin 4A)
- SLAMF6 (SLAM family member 6)
- SPN (sialophorin)
- STAT4 (signal transducer and activator of transcription 4)
- TBK1 (TANK binding kinase 1)
- TBX21 (T-box transcription factor 21)
- TMEM98 (transmembrane protein 98)
- TNFSF8 (TNF superfamily member 8)
- TOX (thymocyte selection associated high mobility group box)
- ZBTB7B (zinc finger and BTB domain containing 7B)

GO term: alpha-beta T cell differentiation
The process in which a precursor cell type acquires the specialized features of an alpha-beta T cell. An alpha-beta T cell is a T cell that expresses an alpha-beta T cell receptor complex.
Identifier: GO:0046632
Synonyms: alpha-beta T lymphocyte differentiation; alpha-beta T-cell differentiation; alpha-beta T-lymphocyte differentiation
Parent terms: is a T cell differentiation; is a alpha-beta T cell activation
Child terms with annotated genes: NK T cell differentiation (4); alpha-beta T cell lineage commitment (9); beta selection (1); CD4-positive, alpha-beta T cell differentiation (29); CD8-positive, alpha-beta T cell differentiation (3)
